# ammonium chloride adaptation defective

Organism: Caenorhabditis elegans
Source: WormBase phenotype annotations

Animals do not exhibit characteristic chemoattractive desensitization to ammonium chloride in a time-concentration dependent and reversible manner compared to control.

Genes whose perturbation gives this phenotype (3):
- adp-1: (allele) WBPaper00005150
- gpc-1 (Guanine nucleotide-binding protein subunit gamma): (allele) WBPaper00005150
- osm-9 (Ion transport domain-containing protein): (allele) WBPaper00005150

Identifier: WBPhenotype:0001447
Parent terms: is a aqueous adaptation defective
